Disease: Cayman type cerebellar ataxia
Species: Xenopus tropicalis
Database: Alliance of Genome Resources disease annotations
Description: An autosomal recessive cerebellar ataxia characterized by marked autosomal recessive inheritance, psychomotor retardation, cerebellar dysfunction including nystagmus, intention tremor, dysarthria, and wide-based ataxic gait, hypotonia and the absence of retinal abnormalities that has material basis in mutation in the ATCAY gene on chromosome 19p13.3.
Identifier: DOID:0060694
Synonyms: ATCAY; ATCAY-RELATED CONDITION; Cayman ataxia; Cayman cerebellar ataxia
Parent terms: is a autosomal recessive cerebellar ataxia
Evidence codes: IEA electronic annotation

Associated genes (1):
- atcay (ataxia, cerebellar, Cayman type): implicated via orthology, IEA based on ATCAY (Hsa), Atcay (Mmu)
